# Hydroflumethiazide Action Pathway

Organism: Mus musculus
Source: PathWhiz, Enrichment Map gene sets
Note: members projected from human orthologs

Genes (27):
- Atp1a1 (ATPase, Na+/K+ transporting, alpha 1 polypeptide)
- Atp1a2 (ATPase, Na+/K+ transporting, alpha 2 polypeptide)
- Atp1a3 (ATPase, Na+/K+ transporting, alpha 3 polypeptide)
- Atp1b1 (ATPase, Na+/K+ transporting, beta 1 polypeptide)
- Atp1b2 (ATPase, Na+/K+ transporting, beta 2 polypeptide)
- Atp1b3 (ATPase, Na+/K+ transporting, beta 3 polypeptide)
- Clcnkb (chloride channel, voltage-sensitive Kb)
- Nr3c2 (nuclear receptor subfamily 3, group C, member 2)
- Scnn1a (sodium channel, nonvoltage-gated 1 alpha)
- Scnn1b (sodium channel, nonvoltage-gated 1 beta)
- Scnn1g (sodium channel, nonvoltage-gated 1 gamma)
- Slc12a1 (solute carrier family 12, member 1)
- Slc12a3 (solute carrier family 12, member 3)
- Slc12a6 (solute carrier family 12, member 6)
- Slc14a2 (solute carrier family 14 (urea transporter), member 2)
- Slc1a1 (solute carrier family 1 (neuronal/epithelial high affinity glutamate transporter, system Xag), member 1)
- Slc22a2 (solute carrier family 22 (organic cation transporter), member 2)
- Slc22a6 (solute carrier family 22 (organic anion transporter), member 6)
- Slc38a4 (solute carrier family 38, member 4)
- Slc3a1 (solute carrier family 3, member 1)
- Slc3a2 (solute carrier family 3 (activators of dibasic and neutral amino acid transport), member 2)
- Slc6a20a (solute carrier family 6 (neurotransmitter transporter), member 20A)
- Slc7a5 (solute carrier family 7 (cationic amino acid transporter, y+ system), member 5)
- Slc7a6 (solute carrier family 7 (cationic amino acid transporter, y+ system), member 6)
- Slc7a7 (solute carrier family 7 (cationic amino acid transporter, y+ system), member 7)
- Slc7a8 (solute carrier family 7 (cationic amino acid transporter, y+ system), member 8)
- Slc7a9 (solute carrier family 7 (cationic amino acid transporter, y+ system), member 9)

Identifier: PW000335
